Transcription factor: GLIS3 (GLIS family zinc finger 3)
Species: Homo sapiens
Database: ChEA3 tissue library, fibroblast
Content: genes co-expressed with the factor in samples of this tissue

Co-expressed genes (300):
IER3, CXCL1, IL6, NFKBIZ, FNDC3B, CXCL2, ERN1, RUNX1, ADAMTS12, C3, NAMPT, PALM2AKAP2, AHR, OSMR, PTPRE, PARP14, CHST15, KLF9, PAPPA, PFKFB3, FOSB, TREM1, PEAK1, MAML2, APBB2,
RASD1, C11orf96, ANTXR1, NR4A3, HIVEP2, ZSWIM6, KDM6B, SERPING1, BCL6, ZC3H12C, CSF3, TNFAIP3, REPS2, DENND2B, PNRC1, KIAA1217, SIPA1L1, GUCY1A1, HIVEP1, NID1, CDCP1, STUM, BHLHE40, CXCL6, NOD2,
TGFB3, ZFHX3, PRDM2, FBXL7, ENTPD7, TAB2, CFH, PMEPA1, IL24, MYH13, GGT5, ERAP1, CDR1, IRAK3, PTGFRN, EPSTI1, FMO1, CSRNP1, HOXC12, CX3CL1, ENPEP, AKAP13, NFKB1, BGN, NCOA7,
DOCK7, TNS1, RNF213, IL1R1, NCOA3, BMP2, TNIP1, EGR3, NFATC2, ITPRIP, CXCL5, RAPH1, NAV1, NFIB, NFAT5, FNDC1, XIRP1, CUX1, FMOD, APOL6, SIK3, MEIS2, MICAL2, SOCS3, VGLL4,
PID1, EGFL6, ZEB2, CXCL3, ADAMTS2, UBD, XAF1, CEBPB, ADAM12, NPAS2, LIMS1, CYP7B1, ETS1, NPHP3, AEBP1, WNT5A, OR2I1, SUSD6, RASSF8, IL1A, NRG1, GLI3, SDK1, THBS2, MYADM,
ZFP36, ZBED6, SPON1, KIF26B, INHBA, DTX3L, FOSL2, ZSWIM4, NF1, BARX1, SLAMF8, SOD2, PER1, STARD13, SLFN5, TP53INP2, PTGS2, DUSP1, ATF3, LAMC1, C1QTNF6, NHSL2, ITPRIPL2, MARF1, ATXN7,
TCIM, ZNF469, MMP10, TEX101, OAS2, LAMA2, NCOA6, UBE2H, ADAMTS4, ZHX2, PDE10A, BOC, NR4A2, SH3PXD2B, EGR1, TYMP, CXCL13, ASAP1, WT1, LYST, TSPAN7, KLF7, ZC3H12A, BHLHE41, STEAP2,
EGFR, ATF7, HLA-F, PTPN12, AFF1, IL1B, COL10A1, TANC2, STAT3, CEMIP2, CFB, POU3F3, OTUD4, LAMP3, QKI, CEBPD, MXRA5, ERRFI1, AFF4, CRISPLD2, MLXIP, SPARCL1, CSGALNACT2, DISP2, NFIL3,
ELK4, BMP8B, APOL1, PDLIM5, NR4A1, TLR4, TRPS1, TRANK1, ANO6, AP000769.1, DGKH, TNFSF10, CARD6, PPFIBP1, PATL1, CREBBP, ALDH1L2, NID2, IGLV3-25, RUNX2, VCAN, PRRX1, AC121251.1, PLXDC1, PDE8A,
TDO2, GBP5, VEGFA, SOS1, CALD1, FILIP1L, LCP2, OLFML2B, PDGFRB, GATAD2B, ARHGAP21, FMNL3, ST3GAL1, DACT1, PTPRB, PNMA2, MAP3K8, CDC42BPA, WIPF1, COL6A5, COL3A1, SH3RF2, WDR26, LIF, RP11-263C24.3,
TEAD1, TSHZ3, ZFP36L1, ARHGAP32, MID2, SETD5, PTGDR, MMP13, AMPD3, SH3D19, CRTC3, LATS2, SPRED2, SAMD4A, GBP4, SPEN, AKT3, HLA-V, COL5A1, RASAL2, PAPLN, PLEKHG1, KDM3A, MASP1, CCL2,
CCN1, CIMAP1B, SLMAP, KIRREL1, PRDM1, SLC39A14, TIPARP, SH2D2A, WNK1, TRAF3, RP11-47G11.2, RBMS2, MBD5, LAMB1, C1QTNF1, SEPTIN14P17, RP1-229K20.5, JAK1, GPR135, NKD2, IQGAP1, RAI14, KDM2A, SEC31A, DDX60
